Disease: Hydatidiform Mole, Recurrent, 3
Species: Homo sapiens
Database: Rat Genome Database disease ontology annotations
Description: Hydatidiform mole is a human pregnancy with abnormal or no embryonic development and excessive trophoblastic proliferation. Partial hydatidiform moles have a triploid dispermic genome, with 2 sets of paternal chromosomes and 1 set of maternal chromosomes; complete hydatidiform moles have a diploid androgenetic genome with all chromosomes originating from 1 (monospermic) or 2 (dispermic) sperms, and no maternal chromosomes. Recurrent hydatidiform mole-3 (HYDM3) is caused by homozygous or compound heterozygous mutation in the MEI1 gene on chromosome 22q13. (OMIM)
Identifier: DOID:9005301
Synonyms: HYDM3; MEI1-related condition
Parent terms: is a Hydatidiform Mole
Evidence codes: IAGP association of genotype and phenotype

Genes annotated directly (1):
- MEI1 (meiotic double-stranded break formation protein 1): IAGP from ClinVar; IAGP from OMIM; IAGP from ClinVar PMID:25741868
